# Glomerulonephritis

Organism: Homo sapiens
Source: Human Phenotype Ontology gene annotations

Inflammation of the renal glomeruli.

Genes with this phenotype in their diseases (43):
- ALMS1 (ALMS1 centrosome and basal body associated protein): Alström syndrome (ORPHA:64, occasional)
- C4A (complement C4A (Chido/Rodgers blood group)): complement component 4a deficiency (OMIM:614380); Behçet disease (ORPHA:117, very rare)
- CASP10 (caspase 10): Autoimmune lymphoproliferative syndrome (ORPHA:3261, occasional)
- CCR1 (C-C motif chemokine receptor 1): Behçet disease (ORPHA:117, very rare)
- CD81 (CD81 molecule): immunodeficiency, common variable, 6 (OMIM:613496, 1/1)
- CFHR5 (complement factor H related 5): C3 glomerulonephritis (OMIM:614809)
- CFI (complement factor I): complement factor I deficiency (OMIM:610984)
- COL4A3 (collagen type IV alpha 3 chain): autosomal dominant Alport syndrome (OMIM:104200)
- COL7A1 (collagen type VII alpha 1 chain): Autosomal recessive generalized dystrophic epidermolysis bullosa, severe form (ORPHA:79408, occasional)
- CTLA4 (cytotoxic T-lymphocyte associated protein 4): Granulomatosis with polyangiitis (ORPHA:900, frequent)
- ERAP1 (endoplasmic reticulum aminopeptidase 1): Behçet disease (ORPHA:117, very rare)
- FAS (Fas cell surface death receptor): Autoimmune lymphoproliferative syndrome (ORPHA:3261, occasional); Behçet disease (ORPHA:117, very rare)
- FASLG (Fas ligand): Autoimmune lymphoproliferative syndrome (ORPHA:3261, occasional)
- FOXP3 (forkhead box P3): immune dysregulation-polyendocrinopathy-enteropathy-X-linked syndrome (OMIM:304790, 3/28)
- HLA-B (major histocompatibility complex, class I, B): Behçet disease (ORPHA:117, very rare)
- HLA-DPA1 (major histocompatibility complex, class II, DP alpha 1): Granulomatosis with polyangiitis (ORPHA:900, frequent)
- HLA-DPB1 (major histocompatibility complex, class II, DP beta 1): Granulomatosis with polyangiitis (ORPHA:900, frequent)
- HLA-DRB1 (major histocompatibility complex, class II, DR beta 1): Systemic-onset juvenile idiopathic arthritis (ORPHA:85414, occasional)
- IFNGR1 (interferon gamma receptor 1): Behçet disease (ORPHA:117, very rare)
- IL10 (interleukin 10): Behçet disease (ORPHA:117, very rare)
- IL12A (interleukin 12A): Behçet disease (ORPHA:117, very rare)
- IL12A-AS1 (IL12A antisense RNA 1): Behçet disease (ORPHA:117, very rare)
- IL23R (interleukin 23 receptor): Behçet disease (ORPHA:117, very rare)
- IL6 (interleukin 6): Systemic-onset juvenile idiopathic arthritis (ORPHA:85414, occasional)
- KLRC4 (killer cell lectin like receptor C4): Behçet disease (ORPHA:117, very rare)
- LACC1 (laccase domain multifunctional purine nucleosidase 1): Systemic-onset juvenile idiopathic arthritis (ORPHA:85414, occasional)
- LAMB2 (laminin subunit beta 2): LAMB2-related infantile-onset nephrotic syndrome (OMIM:614199, 4/4)
- LMX1B (LIM homeobox transcription factor 1 beta): nail-patella syndrome (OMIM:161200)
- MEFV (MEFV innate immunity regulator, pyrin): Behçet disease (ORPHA:117, very rare)
- MIF (macrophage migration inhibitory factor): Systemic-onset juvenile idiopathic arthritis (ORPHA:85414, occasional)
- MME (membrane metalloendopeptidase): Congenital membranous nephropathy due to fetomaternal anti-neutral endopeptidase alloimmunization (ORPHA:69063, very frequent)
- MMP1 (matrix metallopeptidase 1): Autosomal recessive generalized dystrophic epidermolysis bullosa, severe form (ORPHA:79408, occasional)
- OAS2 (2'-5'-oligoadenylate synthetase 2): autoimmune interstitial lung, joint, and kidney disease (OMIM:621409, 1/1)
- PRTN3 (proteinase 3): Granulomatosis with polyangiitis (ORPHA:900, frequent)
- PTPN22 (protein tyrosine phosphatase non-receptor type 22): Granulomatosis with polyangiitis (ORPHA:900, frequent)
- SLC7A7 (solute carrier family 7 member 7): Lysinuric protein intolerance (ORPHA:470, frequent)
- SOCS1 (suppressor of cytokine signaling 1): autoinflammatory syndrome with immunodeficiency (OMIM:619375, 2/10)
- STAT4 (signal transducer and activator of transcription 4): Behçet disease (ORPHA:117, very rare)
- TAPBP (TAP binding protein): MHC CLASS I DEFICIENCY 3 (OMIM:620814, 1/1)
- TLR4 (toll like receptor 4): Behçet disease (ORPHA:117, very rare)
- TRIM8 (tripartite motif containing 8): focal segmental glomerulosclerosis and neurodevelopmental syndrome (OMIM:619428, 1/5)
- UBAC2 (UBA domain containing 2): Behçet disease (ORPHA:117, very rare)
- WDR19 (WD repeat domain 19): asphyxiating thoracic dystrophy 5 (OMIM:614376, 1/1)

Further genes annotated to more specific terms (77):
ACTN4 ANKFY1 ANLN APOL1 ARHGAP24 ARHGDIA ARPC5 AVIL BANK1 BLK C1QA C4B CD2AP COPA COQ8B CR2 CRB2 DAAM2 DGKE DNASE1 DNASE1L3 DNASE2 EMP2 ETS1 EXOC3L2
FCGR2A FCGR2B FCGR3B GAPVD1 IGHG1 INF2 IRAK1 IRF5 ITGAM JAK1 JAZF1 KANK2 KIAA0319L KIRREL1 LAGE3 LAMA5 LMNB2 MAGI2 MECP2 MYO1E NPHS1 NPHS2 NUP107 NUP133 NUP160
NUP205 NUP37 NUP85 NUP93 PAX2 PDCD1 PGM3 PLCE1 PLD4 PRKCD PTPRO PXK SLC37A4 SMARCAL1 SOX18 SPP1 TBC1D8B TLR7 TNFAIP3 TNFSF4 TNIP1 TREX1 TRPC6 UBE2L3 WT1
ZAP70 ZNFX1

Identifier: HP:0000099
Synonyms: Glomerular nephritis
Parent terms: is a Abnormal renal glomerulus morphology; is a Nephritis
Child terms with annotated genes: Membranoproliferative glomerulonephritis (9); Crescentic glomerulonephritis (1); Membranous nephropathy (4); Minimal change glomerulonephritis (40); Lupus nephritis (33)
